Organism: Mus musculus
Source: Alliance of Genome Resources curated wild-type expression (part 1 of 2)
Aspect: anatomical structure

Genes expressed here (1101):
- Farsa: (TS23, RNA in situ) PMID:21267068
- Ifrd1: (TS23, RNA in situ) PMID:21267068
- Ccdc40: (TS23, RNA in situ) PMID:21267068
- Ndn: (TS20, RNA in situ) PMID:14643685
- Kctd16: (TS23, RNA in situ) PMID:21267068
- Stk25: (TS23, RNA in situ) PMID:21267068
- Oprl1: (TS23, RNA in situ) PMID:21267068
- Nipsnap1: (TS23, RNA in situ) PMID:21267068
- Vps33a: (TS23, RNA in situ) PMID:21267068
- Slc26a9: (TS23, RNA in situ) PMID:21267068
- Rgl2: (TS23, RNA in situ) PMID:21267068
- Adam23: (TS23, RNA in situ) PMID:21267068
- Brap: (TS23, RNA in situ) PMID:21267068
- Dync1h1: (TS23, RNA in situ) PMID:21267068
- Polr2l (polymerase (RNA) II (DNA directed) polypeptide L): (TS23, RNA in situ) PMID:21267068
- Tbce: (TS23, RNA in situ) PMID:21267068
- Ephb2 (Eph receptor B2): (TS20, immunohistochemistry) PMID:10839360; (TS20, immunohistochemistry) PMID:8134103; 1 more
- Fbxl22: (TS23, RNA in situ) PMID:21267068
- Map4k4: (TS23, RNA in situ) PMID:21267068
- Tecr: (TS23, RNA in situ) PMID:21267068
- Arid5a: (TS23, RNA in situ) PMID:21267068
- Celf3: (TS23, RNA in situ) PMID:21267068
- Drd5: (TS23, RNA in situ) PMID:21267068
- Fam184b: (TS23, RNA in situ) PMID:21267068
- Idh1: (TS23, RNA in situ) PMID:21267068
- Gm3099: (TS23, RNA in situ) PMID:21267068
- Cdr1os: (TS23, RNA in situ) PMID:21267068
- Ptpra: (TS21, RNA in situ) PMID:8887319
- Sgsm3: (TS23, RNA in situ) PMID:21267068
- Ubac1: (TS23, RNA in situ) PMID:21267068
- Lpar2: (TS23, RNA in situ) PMID:21267068; (TS21, RNA in situ) PMID:12401212
- Pip5k1c: (TS23, RNA in situ) PMID:21267068
- Akap6: (TS23, RNA in situ) PMID:21267068
- Wasf3: (TS23, RNA in situ) PMID:21267068
- Synj1: (TS23, RNA in situ) PMID:21267068
- Ctxn1: (TS23, RNA in situ) PMID:21267068
- Srpk2: (TS23, RNA in situ) PMID:21267068
- Pcdhb19: (TS23, RNA in situ) PMID:21267068
- Samd10: (TS23, RNA in situ) PMID:21267068
- Pou6f1: (TS23, RNA in situ) PMID:21267068
- Atp6ap1: (TS23, RNA in situ) PMID:21267068
- Lztr1: (TS23, RNA in situ) PMID:21267068
- Aplp1: (TS23, RNA in situ) PMID:21267068
- Lifr (LIF receptor alpha): (TS23, RNA in situ) PMID:21267068
- Krit1 (KRIT1, ankyrin repeat containing): (TS23, RNA in situ) PMID:21267068
- Bcl7a: (TS23, RNA in situ) PMID:21267068
- Mir194-1: (TS27, RNA in situ) PMID:28941704; (TS23, RNA in situ) PMID:28941704; 1 more
- Psen1: (TS23, RNA in situ) PMID:21267068
- D030044L04Rik: (TS23, RNA in situ) PMID:21267068
- Igsf8: (TS21, RNA in situ) PMID:12595239
- Ica1: (TS23, RNA in situ) PMID:21267068
- Ide: (TS23, RNA in situ) PMID:21267068
- Ugt2b34: (TS23, RNA in situ) PMID:21267068
- Pcbp3: (TS23, RNA in situ) PMID:21267068
- Sez6l2: (TS23, RNA in situ) PMID:21267068
- Tppp: (TS23, RNA in situ) PMID:21267068
- Tle4: (TS23, RNA in situ) PMID:21267068
- Acadl: (TS23, RNA in situ) PMID:21267068
- Slc22a4 (solute carrier family 22 (organic cation transporter), member 4): (TS23, RNA in situ) PMID:21267068
- Gfi1: (TS20, RNA in situ) PMID:12441305
- A230006K03Rik: (TS23, RNA in situ) PMID:21267068
- Apc2: (TS23, RNA in situ) PMID:21267068
- Pdxp: (TS23, RNA in situ) PMID:21267068
- Tox3: (TS23, RNA in situ) PMID:21267068
- Lancl1: (TS23, RNA in situ) PMID:21267068
- Cox19: (TS23, RNA in situ) PMID:21267068
- Slitrk2: (TS23, RNA in situ) PMID:21267068
- Cdhr1: (TS23, RNA in situ) PMID:21267068
- C2cd2l: (TS23, RNA in situ) PMID:21267068
- Lmo1: (TS22, RNA in situ) PMID:16597514; (TS27, RNA in situ) PMID:16597514; 1 more
- Zfp811: (TS23, RNA in situ) PMID:21267068
- Rab30: (TS23, RNA in situ) PMID:21267068
- Slc38a1 (solute carrier family 38, member 1): (TS23, RNA in situ) PMID:21267068
- Polr2e: (TS23, RNA in situ) PMID:21267068
- Orai2: (TS23, RNA in situ) PMID:21267068
- Fnbp1: (TS23, RNA in situ) PMID:21267068
- Fgf1 (fibroblast growth factor 1): (TS23, RNA in situ) PMID:21267068
- Smarca4: (TS23, RNA in situ) PMID:21267068
- Thsd7a: (TS23, RNA in situ) PMID:21267068
- Nefl: (TS23, RNA in situ) PMID:21267068
- Stau2: (TS23, RNA in situ) PMID:21267068
- Gata3 (GATA binding protein 3): (TS26, RNA in situ) PMID:15499560; (TS21, RNA in situ) PMID:15253936
- Irx1: (TS20, RNA in situ) PMID:11520674; (TS21, RNA in situ) PMID:15253936
- Vopp1: (TS23, RNA in situ) PMID:21267068
- Ndfip2: (TS23, RNA in situ) PMID:21267068
- Tmem63b: (TS23, RNA in situ) PMID:21267068
- Cadm1: (TS23, RNA in situ) PMID:21267068
- Wdr37: (TS23, RNA in situ) PMID:21267068
- Ina: (TS23, RNA in situ) PMID:21267068
- Nnat: (TS23, RNA in situ) PMID:21267068; (TS23, RNA in situ) PMID:7556909; 1 more
- Pkia: (TS23, RNA in situ) PMID:21267068
- 2510009E07Rik: (TS23, RNA in situ) PMID:21267068
- Avil: (TS22, RNA in situ) PMID:18160648; (TS27, RNA in situ) PMID:18160648; 1 more
- Kdm4b (lysine (K)-specific demethylase 4B): (TS23, RNA in situ) PMID:21267068
- Eif2b1: (TS23, RNA in situ) PMID:21267068
- Eps15: (TS23, RNA in situ) PMID:21267068
- Osbpl6: (TS23, RNA in situ) PMID:21267068
- Gm16434: (TS23, RNA in situ) PMID:21267068
- Gtf2h5: (TS23, RNA in situ) PMID:21267068
- Tmub2: (TS23, RNA in situ) PMID:21267068
- Rhoh: (TS23, RNA in situ) PMID:21267068
- Slc39a3: (TS23, RNA in situ) PMID:21267068
- Acss2: (TS23, RNA in situ) PMID:21267068
- Rnf138: (TS23, RNA in situ) PMID:21267068
- Snca: (TS24, immunohistochemistry) PMID:19885730; (TS26, immunohistochemistry) PMID:19885730; 2 more
- Extl3: (TS20, RNA in situ) PMID:15246697; (TS23, RNA in situ) PMID:21267068
- Akirin1: (TS23, RNA in situ) PMID:21267068
- Ppm1a: (TS23, RNA in situ) PMID:21267068
- Atp11a: (TS23, RNA in situ) PMID:21267068
- Lad1: (TS23, RNA in situ) PMID:21267068
- Npdc1: (TS23, RNA in situ) PMID:21267068
- Tpd52: (TS23, RNA in situ) PMID:21267068
- Rnmt: (TS23, RNA in situ) PMID:21267068
- Mir466g (microRNA 466g): (TS23, RNA in situ) PMID:21267068
- Smurf1: (TS23, RNA in situ) PMID:21267068
- Usf1: (TS23, RNA in situ) PMID:21267068
- Zfp972: (TS23, RNA in situ) PMID:21267068
- Smad2: (TS23, RNA in situ) PMID:21267068
- Hint1: (TS23, RNA in situ) PMID:12748294; (TS25, RNA in situ) PMID:12748294
- Dtna: (TS23, RNA in situ) PMID:21267068
- Zrsr2-ps1: (TS23, RNA in situ) PMID:21267068
- Prep: (TS23, RNA in situ) PMID:21267068
- Gas1: (TS20, RNA in situ) PMID:29139542
- Chd8 (chromodomain helicase DNA binding protein 8): (TS20, RNA in situ) PMID:30277262
- Ednrb: (TS23, RNA in situ) PMID:21267068; (TS21, knock-in reporter) PMID:12812796
- Rogdi: (TS23, RNA in situ) PMID:21267068
- Plxna3: (TS23, RNA in situ) PMID:21267068
- Ints15: (TS23, RNA in situ) PMID:21267068
- Ggt7: (TS23, RNA in situ) PMID:21267068
- Ptpn5: (TS23, RNA in situ) PMID:21267068
- Dbr1: (TS23, RNA in situ) PMID:21267068
- Fry: (TS23, RNA in situ) PMID:21267068
- Acat3: (TS23, RNA in situ) PMID:21267068
- Ctif: (TS23, RNA in situ) PMID:21267068
- Fbxo42: (TS23, RNA in situ) PMID:21267068
- Onecut3: (TS23, RNA in situ) PMID:21267068
- Diras1: (TS23, RNA in situ) PMID:21267068
- Ccdc92: (TS23, RNA in situ) PMID:21267068
- Ttyh1: (TS23, RNA in situ) PMID:21267068
- Mafb: (TS23, RNA in situ) PMID:21267068
- A130023I24Rik: (TS23, RNA in situ) PMID:21267068
- Syn2 (synapsin II): (TS23, RNA in situ) PMID:21267068
- Atad1: (TS23, RNA in situ) PMID:21267068
- Ppp1r17: (TS23, RNA in situ) PMID:21267068
- Klhdc2: (TS23, RNA in situ) PMID:21267068
- Ret: (TS22, RNA in situ) PMID:8306871; (TS21, RNA in situ) PMID:8306871
- D630045J12Rik: (TS23, RNA in situ) PMID:21267068
- Ciapin1: (TS23, RNA in situ) PMID:21267068
- Trmt10c: (TS23, RNA in situ) PMID:21267068
- Nacad: (TS23, RNA in situ) PMID:21267068
- Tmem245: (TS23, RNA in situ) PMID:21267068
- Mapk1ip1: (TS23, RNA in situ) PMID:21267068
- Maoa: (TS23, RNA in situ) PMID:21267068
- Cntn2: (TS23, immunohistochemistry) PMID:8089271; (TS23, RNA in situ) PMID:21267068
- Atp1a2: (TS23, RNA in situ) PMID:21267068
- Cdk16: (TS23, RNA in situ) PMID:21267068
- Prkcd: (TS21, immunohistochemistry) PMID:23305608
- Abt1: (TS23, RNA in situ) PMID:21267068
- Pcdhb9: (TS23, RNA in situ) PMID:21267068
- Clcn7: (TS23, RNA in situ) PMID:21267068
- Iars1: (TS23, RNA in situ) PMID:21267068
- Tspan32: (TS23, RNA in situ) PMID:21267068
- Fscn1: (TS22, RNA in situ) PMID:15465486
- Mical3: (TS23, RNA in situ) PMID:21267068
- Rnf38: (TS23, RNA in situ) PMID:21267068
- Nr2f2: (TS23, RNA in situ) PMID:21267068
- Samd14: (TS23, RNA in situ) PMID:21267068
- Lrrn3: (TS23, RNA in situ) PMID:21267068
- Napb: (TS23, RNA in situ) PMID:21267068
- Lysmd4: (TS23, RNA in situ) PMID:21267068
- Ckb: (TS23, RNA in situ) PMID:21267068
- Hgs: (TS23, RNA in situ) PMID:21267068
- Tcf25 (transcription factor 25 (basic helix-loop-helix)): (TS23, RNA in situ) PMID:21267068
- Mtmr6: (TS23, RNA in situ) PMID:21267068
- Dkk1: (TS23, RNA in situ) PMID:21267068
- Acsl1: (TS23, RNA in situ) PMID:21267068
- Plekha1: (TS23, RNA in situ) PMID:21267068
- Tmem132e: (TS22, RNA in situ) PMID:35690356
- Msi1: (TS20, immunohistochemistry) PMID:15076722
- Arnt2: (TS23, RNA in situ) PMID:21267068
- Shc2: (TS23, RNA in situ) PMID:21267068
- Firre: (TS23, RNA in situ) PMID:21267068
- Pou4f1: (TS20, immunohistochemistry) PMID:24709358; (TS21, RNA in situ) PMID:15253936; 2 more
- Zmat4 (zinc finger, matrin type 4): (TS23, RNA in situ) PMID:21267068
- Cab39: (TS23, RNA in situ) PMID:21267068
- Astn2: (TS23, RNA in situ) PMID:21267068
- Sod2: (TS23, RNA in situ) PMID:21267068
- Negr1: (TS20, RNA in situ) PMID:39349721
- Osgin1: (TS23, RNA in situ) PMID:21267068
- Lsamp: (TS20, RNA in situ) PMID:39349721
- Schip1: (TS23, RNA in situ) PMID:21267068
- Nherf1: (TS23, RNA in situ) PMID:21267068
- Klhl34: (TS23, RNA in situ) PMID:21267068
- Mtss2: (TS23, RNA in situ) PMID:21267068
- Strbp: (TS23, RNA in situ) PMID:21267068
- Nrg3: (TS24, RNA in situ) PMID:9275162
- Mmgt1: (TS23, RNA in situ) PMID:21267068
- Gde1: (TS23, RNA in situ) PMID:21267068
- Gabbr1: (TS23, RNA in situ) PMID:21267068
- Slc27a1: (TS23, RNA in situ) PMID:21267068
- Ppm1l: (TS23, RNA in situ) PMID:21267068
- Dcun1d4: (TS23, RNA in situ) PMID:21267068
- Tagln3 (transgelin 3): (TS23, RNA in situ) PMID:21267068
- Rusc1: (TS23, RNA in situ) PMID:21267068
- Atp6v1d (ATPase, H+ transporting, lysosomal V1 subunit D): (TS23, RNA in situ) PMID:21267068
- Prkar1b: (TS23, RNA in situ) PMID:21267068
- Rtl8c (retrotransposon Gag like 8C): (TS23, RNA in situ) PMID:21267068
- Acbd5 (acyl-Coenzyme A binding domain containing 5): (TS23, RNA in situ) PMID:21267068
- Mga: (TS20, knock-in reporter) PMID:29066359
- Eloc: (TS23, RNA in situ) PMID:21267068
- Scg5 (secretogranin V): (TS23, RNA in situ) PMID:21267068
- Coro2a: (TS23, RNA in situ) PMID:21267068
- Med25: (TS23, RNA in situ) PMID:21267068
- Supt5: (TS23, RNA in situ) PMID:21267068
- Slc17a6: (TS23, RNA in situ) PMID:21267068
- Sh3rf2: (TS23, RNA in situ) PMID:21267068
- Otop3: (TS23, RNA in situ) PMID:21267068
- Churc1 (churchill domain containing 1): (TS23, RNA in situ) PMID:21267068
- Chd5 (chromodomain helicase DNA binding protein 5): (TS23, RNA in situ) PMID:21267068
- Prnp: (TS23, RNA in situ) PMID:21267068
- Rasgef1b: (TS23, RNA in situ) PMID:21267068
- Ppp1r18: (TS23, RNA in situ) PMID:21267068
- Dach1: (TS23, RNA in situ) PMID:21267068
- Psme3ip1: (TS23, RNA in situ) PMID:21267068
- Echdc1: (TS23, RNA in situ) PMID:21267068
- Mir183: (TS25, RNA in situ) PMID:19602392; (TS23, RNA in situ) PMID:21267068; 3 more
- Pcbp4: (TS23, RNA in situ) PMID:21267068
- Satb1: (TS23, RNA in situ) PMID:21267068
- Xlr3a: (TS23, RNA in situ) PMID:21267068
- Sall3 (spalt like transcription factor 3): (TS20, RNA in situ) PMID:8798152
- Zfp663: (TS23, RNA in situ) PMID:21267068
- Exd2: (TS23, RNA in situ) PMID:21267068
- Atp6v1b2: (TS23, RNA in situ) PMID:21267068
- Sybu: (TS23, RNA in situ) PMID:21267068
- Amy: (TS23, RNA in situ) PMID:21267068
- Wnt5b: (TS23, RNA in situ) PMID:21267068
- Cltb (clathrin light chain B): (TS23, RNA in situ) PMID:21267068
- Taco1: (TS23, RNA in situ) PMID:21267068
- Pacsin1: (TS23, RNA in situ) PMID:21267068
- Glcci1: (TS23, RNA in situ) PMID:21267068
- Map7d2: (TS23, RNA in situ) PMID:21267068
- Rab6b: (TS23, RNA in situ) PMID:21267068
- Map3k12: (TS22, immunohistochemistry) PMID:15749080
- Pigo: (TS23, RNA in situ) PMID:21267068
- Arl4c: (TS23, RNA in situ) PMID:21267068
- Zwint: (TS23, RNA in situ) PMID:21267068
- Hmgcs2: (TS23, RNA in situ) PMID:21267068
- Pcdhb8: (TS23, RNA in situ) PMID:21267068
- Tmsb4x: (TS20, RNA in situ) PMID:7739809
- Abcc5: (TS23, RNA in situ) PMID:21267068
- Camk2g: (TS23, RNA in situ) PMID:21267068
- Rtl8a (retrotransposon Gag like 8A): (TS23, RNA in situ) PMID:21267068
- Dvl3: (TS23, RNA in situ) PMID:21267068
- Acsl4: (TS23, RNA in situ) PMID:21267068
- Erc2: (TS23, RNA in situ) PMID:21267068
- Clcn3 (chloride channel, voltage-sensitive 3): (TS22, RNA in situ) PMID:7665160
- Kif3c: (TS23, RNA in situ) PMID:21267068
- 2310065F04Rik: (TS23, RNA in situ) PMID:21267068
- Palm: (TS23, RNA in situ) PMID:21267068
- Mindy3: (TS23, RNA in situ) PMID:21267068
- Uchl1: (TS23, RNA in situ) PMID:21267068; (TS22, immunohistochemistry) PMID:14562616
- Stmn1: (TS23, RNA in situ) PMID:21267068
- Chrna3: (TS23, RNA in situ) PMID:21267068
- Prune2: (TS23, RNA in situ) PMID:21267068
- Neo1: (TS23, RNA in situ) PMID:21267068
- Cntn1: (TS23, RNA in situ) PMID:21267068
- Tusc3 (tumor suppressor candidate 3): (TS23, RNA in situ) PMID:21267068
- Coro7 (coronin 7): (TS23, RNA in situ) PMID:21267068
- Chst15: (TS23, RNA in situ) PMID:21267068
- Nlrp4c: (TS23, RNA in situ) PMID:21267068
- Smpd3 (sphingomyelin phosphodiesterase 3, neutral): (TS23, RNA in situ) PMID:21267068
- Mapk7: (TS23, RNA in situ) PMID:21267068
- Prr15 (proline rich 15): (TS23, RNA in situ) PMID:21267068
- Snap25: (TS23, RNA in situ) PMID:21267068
- Irx5: (TS20, RNA in situ) PMID:11520674
- Nmrk1: (TS23, RNA in situ) PMID:21267068
- Gnao1: (TS23, RNA in situ) PMID:21267068
- Mir182 (microRNA 182): (TS20, RNA in situ) PMID:21360794; (TS20, RNA in situ) PMID:19602392; 3 more
- Slc25a46 (solute carrier family 25, member 46): (TS23, RNA in situ) PMID:21267068
- Polr3k: (TS23, RNA in situ) PMID:21267068
- Gng2: (TS23, RNA in situ) PMID:21267068
- Adarb2: (TS23, RNA in situ) PMID:21267068
- Gba2: (TS23, RNA in situ) PMID:21267068
- Gm6676: (TS23, RNA in situ) PMID:21267068
- Pfn2: (TS23, RNA in situ) PMID:21267068
- Hey2: (TS23, RNA in situ) PMID:21267068; (TS25, RNA in situ) PMID:10415358
- Ckm: (TS23, RNA in situ) PMID:21267068
- Coa5: (TS23, RNA in situ) PMID:21267068
- Nfrkb: (TS23, RNA in situ) PMID:21267068
- Rgs10: (TS21, RNA in situ) PMID:15253936
- S100a7a: (TS23, RNA in situ) PMID:21267068
- D930030O05Rik (RIKEN cDNA D930030O05 gene): (TS23, RNA in situ) PMID:21267068
- Tgfbr1: (TS21, immunohistochemistry) PMID:7641785
- Adgrg1 (adhesion G protein-coupled receptor G1): (TS23, RNA in situ) PMID:21267068
- Scg3: (TS23, RNA in situ) PMID:21267068
- Scd3: (TS23, RNA in situ) PMID:21267068
- Ndufs1: (TS23, RNA in situ) PMID:21267068
- Shtn1: (TS23, RNA in situ) PMID:21267068
- Ntrk1: (TS23, RNA in situ) PMID:21267068
- Ccl2: (TS23, RNA in situ) PMID:21267068
- Prkar2b: (TS23, RNA in situ) PMID:21267068
- Ipo13: (TS23, RNA in situ) PMID:21267068
- Lrp11: (TS23, RNA in situ) PMID:21267068
- Mmd: (TS23, RNA in situ) PMID:21267068
- Stmn2 (stathmin-like 2): (TS23, RNA in situ) PMID:21267068
- Slc4a8: (TS23, RNA in situ) PMID:21267068
- Gfra1: (TS23, RNA in situ) PMID:21267068
- Esrra: (TS21, RNA in situ) PMID:9256346
- Fbxo21: (TS23, RNA in situ) PMID:21267068
- Kifap3: (TS23, RNA in situ) PMID:21267068
- Prdm16 (PR domain containing 16): (TS22, RNA in situ) PMID:19853285
- Cyp4x1: (TS23, RNA in situ) PMID:21267068
- Mpz: (TS23, RNA in situ) PMID:21267068
- Kcna5: (TS23, RNA in situ) PMID:21267068
- Camsap2: (TS23, RNA in situ) PMID:21267068
- Ppfia3: (TS23, RNA in situ) PMID:21267068
- Fdft1: (TS23, RNA in situ) PMID:21267068
- Arpp21: (TS23, RNA in situ) PMID:21267068
- Arl5a: (TS23, RNA in situ) PMID:21267068
- Atp6v1g1: (TS23, RNA in situ) PMID:21267068
- Slc22a12: (TS23, RNA in situ) PMID:21267068
- Whrn (whirlin): (TS24, RNA in situ) PMID:16434480; (TS26, RNA in situ) PMID:16434480; 1 more
- Ptdss1: (TS23, RNA in situ) PMID:21267068
- Amer3: (TS22, RNA in situ) PMID:20503382
- Tmem44: (TS23, RNA in situ) PMID:21267068
- Pcdh7: (TS23, RNA in situ) PMID:21267068
- Ube4a (ubiquitination factor E4A): (TS23, RNA in situ) PMID:21267068
- Myf6: (TS23, RNA in situ) PMID:21267068
- Faah: (TS23, RNA in situ) PMID:21267068
- Laptm4b: (TS23, RNA in situ) PMID:21267068
- Sv2b: (TS23, RNA in situ) PMID:21267068
- Retreg2: (TS23, RNA in situ) PMID:21267068
- Brinp1 (bone morphogenic protein/retinoic acid inducible neural specific 1): (TS23, RNA in situ) PMID:21267068
- Pgm2l1: (TS23, RNA in situ) PMID:21267068
- Adam11: (TS23, RNA in situ) PMID:21267068
- Taok1: (TS23, RNA in situ) PMID:21267068
- Me2: (TS23, RNA in situ) PMID:21267068
- Mitf: (TS23, RNA in situ) PMID:21267068
- Cdkn2d: (TS23, RNA in situ) PMID:21267068
- Isl1: (TS23, knock-in reporter) PMID:23906961; (TS20, immunohistochemistry) PMID:22102600; 3 more
- Slitrk1 (SLIT and NTRK-like family, member 1): (TS23, RNA in situ) PMID:21267068
- Ntrk3: (TS25, RNA in situ) PMID:8223273; (TS21, RNA in situ) PMID:8223273; 2 more
- Rpgr (retinitis pigmentosa GTPase regulator): (TS23, RNA in situ) PMID:21267068
- Itfg1: (TS23, RNA in situ) PMID:21267068
- Amer2: (TS23, RNA in situ) PMID:21267068; (TS22, RNA in situ) PMID:20503382
- Cers4: (TS23, RNA in situ) PMID:21267068
- Hes3: (TS20, RNA in situ) PMID:9152013
- Wsb1: (TS23, RNA in situ) PMID:21267068
- Olfm2 (olfactomedin 2): (TS23, RNA in situ) PMID:21267068
- Prepl: (TS23, RNA in situ) PMID:21267068
- Klhl7: (TS23, RNA in situ) PMID:21267068
- Wrnip1: (TS23, RNA in situ) PMID:21267068
- Gabrb3: (TS23, RNA in situ) PMID:21267068
- Tsbp1: (TS23, RNA in situ) PMID:21267068
- Tlcd3b: (TS23, RNA in situ) PMID:21267068
- Panx1: (TS23, RNA in situ) PMID:21267068
- Cadm3: (TS23, RNA in situ) PMID:21267068
- Frmd4a: (TS23, RNA in situ) PMID:21267068
- Tle2: (TS20, immunohistochemistry) PMID:9874198
- Wdfy3: (TS23, RNA in situ) PMID:21267068
- Trappc4: (TS23, RNA in situ) PMID:21267068
- Wdr11: (TS23, RNA in situ) PMID:21267068
- Pik3cd: (TS23, RNA in situ) PMID:21267068
- Nova2: (TS23, RNA in situ) PMID:21267068
- Ckmt1: (TS23, RNA in situ) PMID:21267068
- Alk: (TS21, RNA in situ) PMID:16458083; (TS21, immunohistochemistry) PMID:16458083; 4 more
- Urm1: (TS23, RNA in situ) PMID:21267068
- Evx2: (TS23, RNA in situ) PMID:21267068
- Mir673: (TS23, RNA in situ) PMID:21267068
- Porcn: (TS23, RNA in situ) PMID:21267068
- Nap1l2: (TS23, RNA in situ) PMID:21267068
- Mib1: (TS23, RNA in situ) PMID:21267068
- Fnbp1l: (TS23, RNA in situ) PMID:21267068
- Cacna1a: (TS23, RNA in situ) PMID:21267068
- Hcn3: (TS23, RNA in situ) PMID:21267068
- Shisal1 (shisa like 1): (TS23, RNA in situ) PMID:21267068
- Rtn3: (TS23, RNA in situ) PMID:21267068
- Disp2: (TS23, RNA in situ) PMID:21267068
- Ndrg2: (TS23, RNA in situ) PMID:21267068
- Mtmr7: (TS23, RNA in situ) PMID:21267068
- Rab4a: (TS23, RNA in situ) PMID:21267068
- Sars1: (TS23, RNA in situ) PMID:21267068
- Arxes1: (TS23, RNA in situ) PMID:21267068
- Cpne4: (TS23, RNA in situ) PMID:21267068
- Dpp6: (TS23, RNA in situ) PMID:21267068
- Phlda1: (TS23, RNA in situ) PMID:21267068
- Zfp385a: (TS23, RNA in situ) PMID:21267068
- Art3: (TS23, RNA in situ) PMID:21267068
- Tmem130: (TS23, RNA in situ) PMID:21267068
- 4732419C18Rik: (TS23, RNA in situ) PMID:21267068
- Ankrd24: (TS23, RNA in situ) PMID:21267068
- Cdh2: (TS23, RNA in situ) PMID:21267068
- 5031439G07Rik (RIKEN cDNA 5031439G07 gene): (TS23, RNA in situ) PMID:21267068
- Wsb2 (WD repeat and SOCS box-containing 2): (TS23, RNA in situ) PMID:21267068
- Rtn4 (reticulon 4): (TS23, RNA in situ) PMID:21267068
- Bicd1: (TS23, RNA in situ) PMID:21267068
- Fasn: (TS23, RNA in situ) PMID:21267068
- Cyb5rl: (TS23, RNA in situ) PMID:21267068
- Itch: (TS23, RNA in situ) PMID:21267068
- Paqr4 (progestin and adipoQ receptor family member IV): (TS23, RNA in situ) PMID:21267068
- Dclk2: (TS23, RNA in situ) PMID:21267068
- Dlgap4: (TS23, RNA in situ) PMID:21267068
- Tmem145: (TS23, RNA in situ) PMID:21267068
- 4930555G01Rik: (TS23, RNA in situ) PMID:21267068
- Sncg: (TS23, RNA in situ) PMID:21267068
- Glb1l2: (TS23, RNA in situ) PMID:21267068
- Wnk2: (TS23, RNA in situ) PMID:21267068
- Sox2: (TS21, immunohistochemistry) PMID:25778822; (TS24, immunohistochemistry) PMID:19427409; 2 more
- Ndrg4: (TS23, RNA in situ) PMID:21267068
- Erbb3 (erb-b2 receptor tyrosine kinase 3): (TS23, RNA in situ) PMID:21267068
- Smad1: (TS23, RNA in situ) PMID:21267068
- Psd: (TS23, RNA in situ) PMID:21267068
- Cd200: (TS23, RNA in situ) PMID:21267068
- Cisd1: (TS23, RNA in situ) PMID:21267068
- Ttbk1 (tau tubulin kinase 1): (TS23, RNA in situ) PMID:21267068
- Pcsk1n: (TS23, RNA in situ) PMID:21267068
- Bicd2: (TS23, RNA in situ) PMID:21267068
- Nedd4l: (TS23, RNA in situ) PMID:21267068
- Mapt (microtubule-associated protein tau): (TS23, RNA in situ) PMID:21267068
- F2r: (TS22, RNA in situ) PMID:8291612
- C1ql3: (TS23, RNA in situ) PMID:21267068
- Pex5 (peroxisomal biogenesis factor 5): (TS23, RNA in situ) PMID:21267068
- Gap43 (growth associated protein 43): (TS23, RNA in situ) PMID:21267068
- Plekha4: (TS23, RNA in situ) PMID:21267068
- Reep5: (TS23, RNA in situ) PMID:21267068
- Carmil3: (TS23, RNA in situ) PMID:21267068
- Rtn4r: (TS21, RNA in situ) PMID:14664809
- Zfp459: (TS23, RNA in situ) PMID:21267068
- Ralgds: (TS23, RNA in situ) PMID:21267068
- Slc2a10: (TS23, RNA in situ) PMID:21267068
- Kif1a (kinesin family member 1A): (TS23, RNA in situ) PMID:21267068
- Pfkp: (TS23, RNA in situ) PMID:21267068
- Btbd3: (TS23, RNA in situ) PMID:21267068
- Camkk2: (TS23, RNA in situ) PMID:21267068
- Nhlh1: (TS26, knock-in reporter) PMID:17004922
- Gpr173: (TS23, RNA in situ) PMID:21267068
- Crebzf: (TS23, RNA in situ) PMID:21267068
- Cacng4: (TS23, RNA in situ) PMID:21267068
- Gpc2: (TS23, RNA in situ) PMID:21267068
- Atp6v0b: (TS23, RNA in situ) PMID:21267068
- Nop14: (TS23, RNA in situ) PMID:21267068
- Dusp26: (TS23, RNA in situ) PMID:21267068
- Ccser2: (TS23, RNA in situ) PMID:21267068
- Xpr1: (TS23, RNA in situ) PMID:21267068
- Onecut2 (one cut domain, family member 2): (TS23, RNA in situ) PMID:21267068
- Amer1 (APC membrane recruitment 1): (TS22, RNA in situ) PMID:20503382
- Fam171b: (TS23, RNA in situ) PMID:21267068
- Afap1l2: (TS23, RNA in situ) PMID:21267068
- Ptch1: (TS20, RNA in situ) PMID:29139542
- Mospd1: (TS23, RNA in situ) PMID:21267068
- Nob1: (TS23, RNA in situ) PMID:21267068
- Syt1: (TS23, RNA in situ) PMID:21267068
- Tcaf1: (TS23, RNA in situ) PMID:21267068
- Bnip5: (TS23, RNA in situ) PMID:21267068
- Grik5: (TS23, RNA in situ) PMID:21267068
- Plcxd2: (TS23, RNA in situ) PMID:21267068
- Cript: (TS23, RNA in situ) PMID:21267068
- Tubg2: (TS23, RNA in situ) PMID:21267068
- Cdh1: (TS23, RNA in situ) PMID:21267068
- Rnpc3: (TS23, RNA in situ) PMID:21267068
- E030030I06Rik: (TS23, RNA in situ) PMID:21267068
- Prpsap2: (TS23, RNA in situ) PMID:21267068
- Nfasc: (TS23, RNA in situ) PMID:21267068
- Ntm: (TS23, RNA in situ) PMID:21267068
- Gramd4: (TS23, RNA in situ) PMID:21267068
- 4833439L19Rik: (TS23, RNA in situ) PMID:21267068
- Lpin1: (TS23, RNA in situ) PMID:21267068
- Zfp763: (TS23, RNA in situ) PMID:21267068
- Ier3ip1: (TS23, RNA in situ) PMID:21267068
- Fxyd6: (TS23, RNA in situ) PMID:21267068
- Entpd3: (TS23, RNA in situ) PMID:21267068
- Cd99l2: (TS23, RNA in situ) PMID:21267068
- Zc4h2 (zinc finger, C4H2 domain containing): (TS23, RNA in situ) PMID:21267068
- Taf3: (TS23, RNA in situ) PMID:21267068
- Exoc4: (TS23, RNA in situ) PMID:21267068
- Acly: (TS23, RNA in situ) PMID:21267068
- Frmpd2: (TS23, RNA in situ) PMID:21267068
- Khdc3: (TS23, RNA in situ) PMID:21267068
- Tmx2: (TS23, RNA in situ) PMID:21267068
- Nap1l3: (TS23, RNA in situ) PMID:21267068
- Dcps: (TS23, RNA in situ) PMID:21267068
- Pgap6: (TS23, RNA in situ) PMID:21267068
- Sema6d: (TS23, RNA in situ) PMID:21267068
- Parm1: (TS23, RNA in situ) PMID:21267068
- Slco5a1: (TS23, RNA in situ) PMID:21267068
- Mmp24 (matrix metallopeptidase 24): (TS23, RNA in situ) PMID:21267068
- Tas2r143 (taste receptor, type 2, member 143): (TS23, RNA in situ) PMID:21267068
- Csnk1e: (TS23, RNA in situ) PMID:21267068
- Mapk10: (TS23, RNA in situ) PMID:21267068
- Mrpl15: (TS23, RNA in situ) PMID:21267068
- Mtus2: (TS23, RNA in situ) PMID:21267068
- Tubb4a (tubulin, beta 4A class IVA): (TS23, RNA in situ) PMID:21267068
- Tnfrsf21: (TS23, RNA in situ) PMID:21267068
- Trim2: (TS23, RNA in situ) PMID:21267068
- Caskin1: (TS23, RNA in situ) PMID:21267068
- Fdps: (TS23, RNA in situ) PMID:21267068
- Zfp750: (TS23, RNA in situ) PMID:21267068
- Pgap4: (TS23, RNA in situ) PMID:21267068
- Fkbp15: (TS23, RNA in situ) PMID:21267068
- Bdh1 (3-hydroxybutyrate dehydrogenase, type 1): (TS23, RNA in situ) PMID:21267068
- Abca3: (TS23, RNA in situ) PMID:21267068
- Zfp7: (TS23, RNA in situ) PMID:21267068
- Ablim3: (TS23, RNA in situ) PMID:21267068
- Galnt17: (TS23, RNA in situ) PMID:21267068
- Nav1: (TS23, RNA in situ) PMID:21267068
- Parp8: (TS23, RNA in situ) PMID:21267068
- Rtn1: (TS23, RNA in situ) PMID:21267068
- Arrb1: (TS23, RNA in situ) PMID:21267068
- Dis3l2: (TS23, RNA in situ) PMID:21267068
- Sms: (TS23, RNA in situ) PMID:21267068
- Ccdc188: (TS23, RNA in situ) PMID:21267068
- Ntn3: (TS22, immunohistochemistry) PMID:11231084
- Polb: (TS23, RNA in situ) PMID:21267068
- Ist1: (TS23, RNA in situ) PMID:21267068
- Mapre2: (TS23, RNA in situ) PMID:21267068
- Snap29: (TS23, RNA in situ) PMID:21267068
- Cep120 (centrosomal protein 120): (TS23, RNA in situ) PMID:21267068
- Atp6v1g2: (TS23, RNA in situ) PMID:21267068
- Arhgap12: (TS23, RNA in situ) PMID:21267068
- Shf: (TS23, RNA in situ) PMID:21267068
- Synpo: (TS21, RNA in situ) PMID:16139508
- Vezt (vezatin, adherens junctions transmembrane protein): (TS23, RNA in situ) PMID:21267068
- Cxxc4 (CXXC finger 4): (TS23, RNA in situ) PMID:21267068
- Rbm48: (TS23, RNA in situ) PMID:21267068
- Lmod3: (TS23, RNA in situ) PMID:21267068
- Rps6ka3: (TS20, RNA in situ) PMID:12711546; (TS21, RNA in situ) PMID:12711546
- Abcg4: (TS23, RNA in situ) PMID:21267068
- Pde9a: (TS23, RNA in situ) PMID:21267068
- Dixdc1: (TS20, RNA in situ) PMID:16378754; (TS22, RNA in situ) PMID:16378754
- Dynll2: (TS23, RNA in situ) PMID:21267068
- Mageh1: (TS23, RNA in situ) PMID:21267068
- Nt5c3: (TS23, RNA in situ) PMID:21267068
- Chgb: (TS23, RNA in situ) PMID:21267068
- Ddhd1: (TS23, RNA in situ) PMID:21267068
- Klhl28: (TS23, RNA in situ) PMID:21267068
- Pirt: (TS23, RNA in situ) PMID:21267068; (TS21, RNA in situ) PMID:16139508
- Tuba8: (TS23, RNA in situ) PMID:21267068
- Kif5a: (TS23, RNA in situ) PMID:21267068
- Hsbp1: (TS23, RNA in situ) PMID:21267068
- Elavl2: (TS23, RNA in situ) PMID:21267068
- Acvr1b: (TS23, RNA in situ) PMID:21267068
- Ttc39c: (TS23, RNA in situ) PMID:21267068
- Phyhipl: (TS23, RNA in situ) PMID:21267068
- Eif4g3: (TS23, RNA in situ) PMID:21267068
- Gabarapl1: (TS23, RNA in situ) PMID:21267068
- Ufsp1: (TS23, RNA in situ) PMID:21267068
- Rap1gap: (TS23, RNA in situ) PMID:21267068
- Tmem35a: (TS23, RNA in situ) PMID:21267068
- Fam89a: (TS23, RNA in situ) PMID:21267068
- Mir96: (TS25, RNA in situ) PMID:19602392; (TS20, RNA in situ) PMID:21360794; 2 more
- Fgf5: (TS22, RNA in situ) PMID:16123981
- Ssu72: (TS23, RNA in situ) PMID:21267068
- Washc5: (TS23, RNA in situ) PMID:21267068
- Actl6b: (TS23, RNA in situ) PMID:21267068
- Nmnat2: (TS23, RNA in situ) PMID:21267068
- Gm5094 (predicted gene 5094): (TS23, RNA in situ) PMID:21267068
- Nt5m: (TS23, RNA in situ) PMID:21267068
- Cep83: (TS23, RNA in situ) PMID:21267068
- Kyat1: (TS23, RNA in situ) PMID:21267068
- Zfp804a: (TS23, RNA in situ) PMID:21267068
- Sox10: (TS21, RNA in situ) PMID:11113541; (TS23, RNA in situ) PMID:21267068
- Alcam: (TS21, RNA in situ) PMID:10906467
- Syt2: (TS23, RNA in situ) PMID:21267068
- Cend1: (TS23, RNA in situ) PMID:21267068
- Vps33b: (TS23, RNA in situ) PMID:21267068
- Tuba3b: (TS23, RNA in situ) PMID:21267068
- Gpatch3: (TS23, RNA in situ) PMID:21267068
- Zgpat: (TS23, RNA in situ) PMID:21267068
- Stk10: (TS23, RNA in situ) PMID:21267068
- Zfp954: (TS23, RNA in situ) PMID:21267068
- Ralgps2: (TS23, RNA in situ) PMID:21267068
- Aktip: (TS23, RNA in situ) PMID:21267068
- Cspp1: (TS23, RNA in situ) PMID:21267068
- Usp22: (TS23, RNA in situ) PMID:21267068
- Snx18: (TS23, RNA in situ) PMID:21267068
- Myt1: (TS21, RNA in situ) PMID:24214099; (TS23, RNA in situ) PMID:21267068
- Ccdc148: (TS23, RNA in situ) PMID:21267068
- Pnisr: (TS23, RNA in situ) PMID:21267068
- Timp2 (tissue inhibitor of metalloproteinase 2): (TS25, RNA in situ) PMID:9325265
- Npepps (aminopeptidase puromycin sensitive): (TS23, RNA in situ) PMID:21267068
- Sel1l3: (TS23, RNA in situ) PMID:21267068
- Snapc3: (TS23, RNA in situ) PMID:21267068
- Cyp2j9: (TS23, RNA in situ) PMID:21267068
- Eya1: (TS21, RNA in situ) PMID:9020840
- Atp8a1: (TS23, RNA in situ) PMID:21267068
- Kif5c (kinesin family member 5C): (TS23, RNA in situ) PMID:21267068
- Celsr3 (cadherin, EGF LAG seven-pass G-type receptor 3): (TS23, RNA in situ) PMID:21267068
- Trappc2: (TS23, RNA in situ) PMID:21267068
- Amy1: (TS23, RNA in situ) PMID:21267068
- Kcnmb4: (TS23, RNA in situ) PMID:21267068
- Rps6ka2: (TS23, RNA in situ) PMID:21267068
- Pcdh9: (TS23, RNA in situ) PMID:21267068
- Mtcl1: (TS23, RNA in situ) PMID:21267068
- Gpr162: (TS23, RNA in situ) PMID:21267068
- Tulp4: (TS23, RNA in situ) PMID:21267068
- Mfsd2a: (TS23, RNA in situ) PMID:21267068
- Olfm1: (TS23, RNA in situ) PMID:21267068
- L1cam: (TS23, RNA in situ) PMID:21267068
- Trp53bp1: (TS23, RNA in situ) PMID:21267068
- Klc1: (TS23, RNA in situ) PMID:21267068
- Aspa: (TS23, RNA in situ) PMID:21267068
- Ache: (TS23, RNA in situ) PMID:21267068
- Nrxn1: (TS23, RNA in situ) PMID:21267068
- Cenpo: (TS23, RNA in situ) PMID:21267068
- A930011G23Rik: (TS23, RNA in situ) PMID:21267068
- Poc5 (POC5 centriolar protein): (TS23, RNA in situ) PMID:21267068
- Cpt1c: (TS23, RNA in situ) PMID:21267068
- Kif21b: (TS23, RNA in situ) PMID:21267068
- Dlg4 (discs large MAGUK scaffold protein 4): (TS23, RNA in situ) PMID:21267068
- Gata2: (TS26, RNA in situ) PMID:15499560
- Slc13a2: (TS23, RNA in situ) PMID:21267068
- Plch2: (TS23, RNA in situ) PMID:21267068
- Ppp2r5b (protein phosphatase 2, regulatory subunit B', beta): (TS23, RNA in situ) PMID:21267068
- Ostf1: (TS28, knock-in reporter) PMID:28936620
- Sike1: (TS23, RNA in situ) PMID:21267068
- Zfp24: (TS23, RNA in situ) PMID:18096443; (TS21, RNA in situ) PMID:18096443; 1 more

Structure: vestibulo-cochlear ganglion
Identifier: EMAPA:17571
Parent terms: is a cranial ganglion
Child terms with annotated genes: cochlear ganglion (187); vestibular ganglion (86)
